Acrofacial dysostosis, Rodriguez type ORPHA:1788
Homo sapiens, Enrichr library Orphanet Augmented 2021

Set type: genes associated with a disease
Resource: http://www.orphadata.org/

Genes (101):
- ACD (ACD shelterin complex subunit and telomerase recruitment factor)
- ADRM1 (ADRM1 26S proteasome ubiquitin receptor)
- ALG3 (ALG3 alpha-1,3- mannosyltransferase)
- APEX2 (apurinic/apyrimidinic endodeoxyribonuclease 2)
- APRT (adenine phosphoribosyltransferase)
- ARF1 (ARF GTPase 1)
- ARHGDIA (Rho GDP dissociation inhibitor alpha)
- ARMC7 (armadillo repeat containing 7)
- ASF1B (anti-silencing function 1B histone chaperone)
- BANF1 (barrier to autointegration nuclear assembly factor 1)
- BAX (BCL2 associated X, apoptosis regulator)
- BCL2L12 (BCL2 like 12)
- BRMS1 (BRMS1 transcriptional repressor and anoikis regulator)
- C11orf98 (chromosome 11 open reading frame 98)
- CCDC124 (coiled-coil domain containing 124)
- CCDC137 (coiled-coil domain containing 137)
- CCDC86 (coiled-coil domain containing 86)
- CCDC97 (coiled-coil domain containing 97)
- CDK2AP2 (cyclin dependent kinase 2 associated protein 2)
- CFL1 (cofilin 1)
- CHERP (calcium homeostasis endoplasmic reticulum protein)
- CHTF8 (chromosome transmission fidelity factor 8)
- COASY (Coenzyme A synthase)
- DAP (death associated protein)
- DAXX (death domain associated protein)
- DCTPP1 (dCTP pyrophosphatase 1)
- DDX39A (DExD-box helicase 39A)
- DDX41 (DEAD-box helicase 41)
- DNTTIP1 (deoxynucleotidyltransferase terminal interacting protein 1)
- DPM2 (dolichyl-phosphate mannosyltransferase subunit 2, regulatory)
- EIF5A (eukaryotic translation initiation factor 5A)
- EMC6 (ER membrane protein complex subunit 6)
- EMD (emerin)
- ERAL1 (Era like 12S mitochondrial rRNA chaperone 1)
- FAM174C (family with sequence similarity 174 member C)
- G6PD (glucose-6-phosphate dehydrogenase)
- GAR1 (GAR1 ribonucleoprotein)
- GET3 (guided entry of tail-anchored proteins factor 3, ATPase)
- GFUS (GDP-L-fucose synthase)
- LSM2 (LSM2 homolog, U6 small nuclear RNA and mRNA degradation associated)
- LYPLA2 (lysophospholipase 2)
- MCRS1 (microspherule protein 1)
- MLF2 (myeloid leukemia factor 2)
- MOSPD3 (motile sperm domain containing 3)
- MRPL12 (mitochondrial ribosomal protein L12)
- MRPL38 (mitochondrial ribosomal protein L38)
- MRPL4 (mitochondrial ribosomal protein L4)
- MRPS2 (mitochondrial ribosomal protein S2)
- NAA10 (N-alpha-acetyltransferase 10, NatA catalytic subunit)
- NDOR1 (NADPH dependent diflavin oxidoreductase 1)
- NOB1 (NIN1 (RPN12) binding protein 1 homolog)
- NOC4L (nucleolar complex associated 4 homolog)
- NRM (nurim)
- NUP62 (nucleoporin 62)
- PCBP1 (poly(rC) binding protein 1)
- PFN1 (profilin 1)
- PPP1CA (protein phosphatase 1 catalytic subunit alpha)
- PPP4C (protein phosphatase 4 catalytic subunit)
- PRCC (proline rich mitotic checkpoint control factor)
- PRELID1 (PRELI domain containing 1)
- PSMC5 (proteasome 26S subunit, ATPase 5)
- PSME3 (proteasome activator subunit 3)
- PTBP1 (polypyrimidine tract binding protein 1)
- RAB1B (RAB1B, member RAS oncogene family)
- RAVER1 (ribonucleoprotein, PTB binding 1)
- RBM42 (RNA binding motif protein 42)
- RCE1 (Ras converting CAAX endopeptidase 1)
- REEP4 (receptor accessory protein 4)
- RNF167 (ring finger protein 167)
- RNF26 (ring finger protein 26)
- RPL28 (ribosomal protein L28)
- RPL8 (ribosomal protein L8)
- RPS2 (ribosomal protein S2)
- RPUSD1 (RNA pseudouridine synthase domain containing 1)
- SCAMP3 (secretory carrier membrane protein 3)
- SF3A2 (splicing factor 3a subunit 2)
- SF3B4 (splicing factor 3b subunit 4)
- SLC10A3 (solute carrier family 10 member 3)
- SLC25A5 (solute carrier family 25 member 5)
- SLC35A4 (solute carrier family 35 member A4)
- SLC52A2 (solute carrier family 52 member 2)
- SNAPC2 (small nuclear RNA activating complex polypeptide 2)
- SNRPA (small nuclear ribonucleoprotein polypeptide A)
- SNRPB (small nuclear ribonucleoprotein polypeptides B and B1)
- SNRPC (small nuclear ribonucleoprotein polypeptide C)
- SP2 (Sp2 transcription factor)
- SRM (spermidine synthase)
- SRRT (serrate, RNA effector molecule)
- SUV39H1 (SUV39H1 histone lysine methyltransferase)
- SZRD1 (SUZ RNA binding domain containing 1)
- TAF6 (TATA-box binding protein associated factor 6)
- THOC6 (THO complex subunit 6)
- TMEM39B (transmembrane protein 39B)
- TRAPPC1 (trafficking protein particle complex subunit 1)
- USB1 (U6 snRNA biogenesis phosphodiesterase 1)
- WRAP53 (WD repeat containing antisense to TP53)
- ZDHHC12 (zDHHC palmitoyltransferase 12)
- ZFPL1 (zinc finger protein like 1)
- ZNF408 (zinc finger protein 408)
- ZNF581 (zinc finger protein 581)
- ZNRD2 (zinc ribbon domain containing 2)
